Disease: chronic neutrophilic leukemia
Species: Homo sapiens
Database: Rat Genome Database disease ontology annotations
Description: A chronic leukemia characterized by neutrophilic leukocytosis with no detectable Philadelphia chromosome or BCR/ABL fusion gene.
Identifier: DOID:0080187
Synonyms: chronic neutrophilic leukemias
Parent terms: is a myeloid neoplasm; is a chronic leukemia
Evidence codes: IAGP association of genotype and phenotype; IMP mutant phenotype

Genes annotated directly (1):
- CSF3R (colony stimulating factor 3 receptor): IAGP PMID:23604229; IMP PMID:24081659
